# secretory granule organization

Organism: Homo sapiens
Source: miEAA, miRPathDB GO Biological process mature

microRNAs (7):
- hsa-miR-106b-5p
- hsa-miR-1179
- hsa-miR-17-5p
- hsa-miR-181b-5p
- hsa-miR-20b-5p
- hsa-miR-26a-5p
- hsa-miR-93-5p
